Organism: Mus musculus
Source: Gene Ontology annotations
Aspect: biological process
Evidence codes: IBA biological aspect of ancestor; IDA direct assay; IEA electronic annotation; IMP mutant phenotype; ISO sequence orthology; ISS sequence or structural similarity

Genes annotated directly (13):
- Abcd3 (ATP-binding cassette, sub-family D member 3): involved in, IMP PMID:25168382
- Acox2 (acyl-Coenzyme A oxidase 2, branched chain): involved in, ISS; IEA; ISO
- Akr1d1 (aldo-keto reductase family 1, member D1): acts upstream of or within, ISO | involved in, IEA; ISO
- Cyp27a1 (cytochrome P450, family 27, subfamily a, polypeptide 1): involved in, ISS; IEA; ISO
- Cyp39a1 (cytochrome P450, family 39, subfamily a, polypeptide 1): involved in, IDA PMID:10748047; IBA; IEA; ISO
- Cyp7a1 (cytochrome P450, family 7, subfamily a, polypeptide 1): involved in, IEA; ISS; IBA; ISO
- Cyp7b1 (cytochrome P450, family 7, subfamily b, polypeptide 1): involved in, IDA PMID:10748047; IBA; IEA
- Cyp8b1 (cytochrome P450, family 8, subfamily b, polypeptide 1): involved in, IMP PMID:12393855; ISS; IEA; ISO
- Errfi1 (ERBB receptor feedback inhibitor 1): acts upstream of or within, IMP PMID:22912762
- Hnf1a (HNF1 homeobox A): acts upstream of or within, IMP PMID:11279518
- Hsd17b10 (hydroxysteroid (17-beta) dehydrogenase 10): involved in, ISS; IEA; ISO
- Pex2 (peroxisomal biogenesis factor 2): acts upstream of or within, IMP PMID:14673138
- Star (steroidogenic acute regulatory protein): involved in, ISO; IEA

Genes annotated directly: involved in, IEA; ISO (4):
- Slc27a2 (solute carrier family 27 (fatty acid transporter), member 2)
- Amacr (alpha-methylacyl-CoA racemase)
- Slc27a5 (solute carrier family 27 (fatty acid transporter), member 5)
- Baat

GO term: bile acid biosynthetic process
The chemical reactions and pathways resulting in the formation of bile acids, any of a group of steroid carboxylic acids occurring in bile.
Identifier: GO:0006699
Synonyms: bile acid anabolism; bile acid biosynthesis; bile acid formation; bile acid synthesis
Parent terms: is a bile acid metabolic process; is a monocarboxylic acid biosynthetic process
